Organism: Macaca mulatta
Source: Gene Ontology annotations
Aspect: biological process
Evidence codes: IEA electronic annotation; ISS sequence or structural similarity

Genes annotated directly (1):
- AKR1C1 (aldo-keto reductase family 1, member C1 (dihydrodiol dehydrogenase 1; 20-alpha (3-alpha)-hydroxysteroid dehydrogenase)): involved in, ISS

Genes annotated directly: involved in, IEA (20):
AGT, CD36, CDKN1A, DCXR, F2, GADD45A, GRB2, LOC711440, MAPK14, NFE2L2, PARK7, PDGFB, PDGFRB, PID1, RNF41, TGFBR2, THBS1, TP53, TSPO, ZC3H12A

Further genes annotated to more specific terms (17):
- ADGRB1 (adhesion G protein-coupled receptor B1)
- CLEC7A (C-type lectin domain containing 7A)
- CRP (C-reactive protein)
- CYBA (cytochrome b-245 alpha chain)
- DUOXA1 (dual oxidase maturation factor 1)
- DUOXA2 (dual oxidase maturation factor 2)
- F2RL1 (F2R like trypsin receptor 1)
- ITGAM (integrin subunit alpha M)
- ITGB2 (integrin subunit beta 2)
- PRKCD (protein kinase C delta)
- SNCA (synuclein alpha)
- SOD1 (superoxide dismutase 1)
- SYK (spleen associated tyrosine kinase)
- TGFB1 (transforming growth factor beta 1)
- TLR4 (toll like receptor 4)
- TLR6 (toll like receptor 6)
- ZNF205 (zinc finger protein 205)

GO term: positive regulation of reactive oxygen species metabolic process
Any process that activates or increases the frequency, rate or extent of reactive oxygen species metabolic process.
Identifier: GO:2000379
Synonyms: positive regulation of reactive oxygen species metabolism; positive regulation of ROS metabolic process
Parent terms: is a positive regulation of metabolic process; is a regulation of reactive oxygen species metabolic process
Regulates: positively regulates reactive oxygen species metabolic process
Child terms with annotated genes: positive regulation of superoxide anion generation (9); positive regulation of hydrogen peroxide catabolic process (1); positive regulation of reactive oxygen species biosynthetic process (8)
